Organism: Mus musculus
Source: Mouse Genome Informatics, Mammalian Phenotype annotations of single-gene genotypes
Further genes annotated only to more specific terms: 945

Genes whose perturbation gives this phenotype (15):
- Ercc2 (excision repair cross-complementing rodent repair deficiency, complementation group 2): Ercc2<tm1Jhjh>/Ercc2<tm2(ERCC2)Jhjh> PMID:9651581
- Slc4a1 (solute carrier family 4 (anion exchanger), member 1): Slc4a1<l11Jus51>/Slc4a1<l11Jus51> PMID:12955145; Slc4a1<tm1Ahc>/Slc4a1<tm1Ahc> PMID:8841202
- Pim1 (Pim1, proto-oncogene, serine/threonine kinase): Pim1<tm1Pwl>/Pim1<tm1Pwl> PMID:8233823
- Scn2a (sodium channel, voltage-gated, type II, alpha): Scn2a<tm1Mml>/Scn2a<tm1Mml> PMID:10827969
- Nr2c2 (nuclear receptor subfamily 2, group C, member 2): Nr2c2<tm1Chc>/Nr2c2<tm1Chc> PMID:17431400
- Hba: Hba<b2(th)>/Hba<+> PMID:1066696; Hba<b3(th)>/Hba<+> PMID:1066696
- Hbb-b1: Hbb-b1<tm1Shs>/Hbb-b1<+> PMID:12458204
- Ahsp: Ahsp<tm1Mjwe>/Ahsp<tm1Mjwe> PMID:12066189; Ahsp<tm1.1Mjwe>/Ahsp<tm1.1Mjwe> PMID:15545996; Ahsp<tm1Mjwe>/Ahsp<tm1Mjwe> PMID:15545996
- Tmem14c (transmembrane protein 14C): Tmem14c<Gt(E295C12)Wrst>/Tmem14c<Gt(E295C12)Wrst> PMID:25157825
- Hba-a1: Hba-a1<tm1Led>/Hba-a1<tm1Led> PMID:9242562; Hba-a1<tm1Led>/Hba-a1<+> PMID:9242562; Hba-a1<tm1Ywk>/Hba-a1<tm1Ywk> PMID:8781443; 1 more
- Nr2c1 (nuclear receptor subfamily 2, group C, member 1): Nr2c1<tm1Chc>/Nr2c1<tm1Chc> PMID:17431400
- Hbb: Hbb<d3th>/Hbb<d3th> PMID:6313205; Hbb<d4>/Hbb<d4> PMID:3839762
- Abcb10 (ATP-binding cassette, sub-family B member 10): Abcb10<tm1.2Tafu>/Abcb10<tm1.2Tafu> PMID:24421385
- Hba-x: Hba-x<tm1Led>/Hba-x<+> PMID:9242562; Hba-x<tm1Led>/Hba-x<tm1Led> PMID:9242562
- Fcer1g (Fc receptor, IgE, high affinity I, gamma polypeptide): Fcer1g<tm1Rav>/Fcer1g<tm1Rav> PMID:21258336

Phenotype: abnormal hemoglobin
defects in the levels or the function of the oxygen-carrying protein of erythrocytes
Identifier: MP:0001588
Synonyms: abnormal haemoglobin; haemoglobin abnormalities; haemoglobin defects; hemoglobin abnormalities; hemoglobin defects
Parent terms: is a abnormal erythrocyte morphology
Child terms with annotated genes: abnormal mean corpuscular hemoglobin (528); abnormal hemoglobin content (417); abnormal mean corpuscular hemoglobin concentration (252)
